Phenotype: Aplasia cutis congenita of scalp
Species: Homo sapiens
Database: Human Phenotype Ontology gene annotations
Description: A developmental defect resulting in the congenital absence of skin on the scalp.
Identifier: HP:0007385
Synonyms: Scalp aplasia cutis congenita
Parent terms: is a Aplasia cutis congenita
Child terms with annotated genes: Aplasia cutis congenita over the scalp vertex (8); Aplasia cutis congenita over parietal area (1)

Genes with this phenotype in their diseases (18):
- ALG9 (ALG9 alpha-1,2-mannosyltransferase): ALG9-CDG (ORPHA:79328, occasional)
- ALX4 (ALX homeobox 4): Enlarged parietal foramina (ORPHA:60015, very rare); parietal foramina 2 (OMIM:609597)
- CPLX1 (complexin 1): Wolf-Hirschhorn syndrome (ORPHA:280, frequent); Wolf-Hirschhorn syndrome (OMIM:194190, occasional)
- CTBP1 (C-terminal binding protein 1): Wolf-Hirschhorn syndrome (ORPHA:280, frequent); Wolf-Hirschhorn syndrome (OMIM:194190, occasional)
- DLL4 (delta like canonical Notch ligand 4): Adams-Oliver syndrome 6 (OMIM:616589, 16/23)
- FGFRL1 (fibroblast growth factor receptor like 1): Wolf-Hirschhorn syndrome (OMIM:194190, occasional)
- FOSL2 (FOS like 2, AP-1 transcription factor subunit): aplasia cutis-enamel dysplasia syndrome (OMIM:620789, 10/11)
- ITGA6 (integrin subunit alpha 6): epidermolysis bullosa, junctional 6, with pyloric atresia (OMIM:619817, 1/1)
- ITGB4 (integrin subunit beta 4): Epidermolysis bullosa simplex with pyloric atresia (ORPHA:158684, occasional)
- LETM1 (leucine zipper and EF-hand containing transmembrane protein 1): Wolf-Hirschhorn syndrome (ORPHA:280, frequent); Wolf-Hirschhorn syndrome (OMIM:194190, occasional)
- MSX2 (msh homeobox 2): Enlarged parietal foramina (ORPHA:60015, very rare); parietal foramina 1 (OMIM:168500)
- NELFA (negative elongation factor complex member A): Wolf-Hirschhorn syndrome (ORPHA:280, frequent)
- NSD2 (nuclear receptor binding SET domain protein 2): Wolf-Hirschhorn syndrome (ORPHA:280, frequent); Wolf-Hirschhorn syndrome (OMIM:194190, occasional)
- PIGG (phosphatidylinositol glycan anchor biosynthesis class G (EMM blood group)): Wolf-Hirschhorn syndrome (ORPHA:280, frequent)
- PLEC (plectin): Epidermolysis bullosa simplex with pyloric atresia (ORPHA:158684, occasional)
- UBA2 (ubiquitin like modifier activating enzyme 2): ACCES syndrome (OMIM:619959, 2/2)
- UBR1 (ubiquitin protein ligase E3 component n-recognin 1): Johanson-Blizzard syndrome (OMIM:243800)
- WHCR (Wolf-Hirschhorn syndrome): Wolf-Hirschhorn syndrome (OMIM:194190, occasional)

Further genes annotated to more specific terms (5):
- ARHGAP31 (Rho GTPase activating protein 31)
- BMS1 (BMS1 ribosome biogenesis factor)
- CDH1 (cadherin 1)
- MCTP2 (multiple C2 and transmembrane domain containing 2)
- PTBP1 (polypyrimidine tract binding protein 1)
